Organism: Bos taurus
Source: Gene Ontology annotations
Aspect: biological process
Evidence codes: IBA biological aspect of ancestor; IEA electronic annotation; ISS sequence or structural similarity

Genes annotated directly (5):
- SELE (selectin E): involved in, IBA; IEA
- SELP (selectin P): involved in, IEA; ISS; IBA
- PODXL2 (podocalyxin like 2): involved in, IBA; IEA
- SELL (selectin L): involved in, IEA; ISS; IBA
- GCNT1 (glucosaminyl (N-acetyl) transferase 1): involved in, IEA; ISS

Genes annotated directly: involved in, IEA (5):
- ITGA4 (integrin subunit alpha 4)
- ITGB7 (integrin subunit beta 7)
- ADD2 (adducin 2)
- JAM2 (junctional adhesion molecule 2)
- CX3CR1 (C-X3-C motif chemokine receptor 1)

GO term: leukocyte tethering or rolling
Transient adhesive interactions between leukocytes and endothelial cells lining blood vessels. Carbohydrates on circulating leukocytes bind selectins on the vessel wall causing the leukocytes to slow down and roll along the inner surface of the vessel wall. During this rolling motion, transitory bonds are formed and broken between selectins and their ligands. Typically the first step in cellular extravasation (the movement of leukocytes out of the circulatory system, towards the site of tissue damage or infection).
Identifier: GO:0050901
Parent terms: is a leukocyte adhesion to vascular endothelial cell; part of cellular extravasation
